Organism: Caenorhabditis elegans
Source: Alliance of Genome Resources curated wild-type expression

Genes expressed here (2):
- egl-18 (Putative transcription factor egl-18): (Nematoda Life Stage, in situ reporter) PMID:11532911
- elt-6 (Transcription factor elt-6): (Nematoda Life Stage, in situ reporter) PMID:11532911

Structure: MSapaapa
embryonic cell
Identifier: WBbt:0005928
Parent terms: is a apoptotic cell; is a embryonic cell
